ARRHYTHMOGENIC RIGHT VENTRICULAR CARDIOMYOPATHY
Homo sapiens, Enrichr library ClinVar 2025

Set type: genes associated with a disease
Resource: https://www.ncbi.nlm.nih.gov/clinvar/

Genes (31):
MYBPC3 DES CDH2 MYOM1 CACNA1C TGFB3 ANK2 MYL2 MYH7 SOS1 IFT43 DSPP PKP2 DMD TMPO DSG2 TTR LAMA4 FLNC TMEM43 MYH6 TRPM4 XPC KCNE1 JUP
RBM20 RYR2 HCN4 SCN5A LMNA DSC3
